# L-ornithine transmembrane transporter activity

Organism: Arabidopsis thaliana
Source: Gene Ontology annotations
Aspect: molecular function
Evidence codes: IBA biological aspect of ancestor; IDA direct assay; IGI genetic interaction

Enables the transfer of L-ornithine from one side of a membrane to the other. L-ornithine is 2,5-diaminopentanoic acid.

Genes annotated directly (5):
- MBAC1 (Mitochondrial substrate carrier family protein): enables, IBA
- BAC2 (Mitochondrial substrate carrier family protein): enables, IDA PMID:16730327
- BOU (Mitochondrial substrate carrier family protein): enables, IBA
- RER1 (reticulata-related 1): enables, IGI with SGD:S000005656 PMID:40847130
- LCD1 (reticulata-like protein, putative (DUF3411)): enables, IGI with SGD:S000005656 PMID:40847130

Identifier: GO:0000064
Parent terms: is a L-amino acid transmembrane transporter activity
